GO term: signal recognition particle, endoplasmic reticulum targeting
Species: Macaca mulatta
Database: Gene Ontology annotations
Description: A ribonucleoprotein particle of 325 kDa composed of a 7S (300 nucleotide) RNA molecule and a complex of six different polypeptides. This binds both to the N-terminal signal peptide for proteins destined for the endoplasmic reticulum as they emerge from the large ribosomal subunit and also to the ribosome. This binding arrests further translation thereby preventing the proteins from being released into the cytosol. The SRP-ribosome complex then diffuses to the endoplasmic reticulum where it is bound to the signal recognition particle receptor, which allows resumption of protein synthesis and facilitates the passage of the growing polypeptide chain through the translocon. Through a process involving GTP hydrolysis, the SRP-SRP receptor complex dissociates and SRP returns to the cytosol. Of the six polypeptides of SRP the 54 kDa subunit (SRP54) is the central player. It contains an N-terminal GTPase domain and a C-terminal domain that binds directly to the signal peptide and the SRP RNA. Examples of this component are found in Mus musculus, Saccharomyces cerevisiae and Arabidopsis thaliana.
Identifier: GO:0005786
Synonyms: signal sequence receptor complex; SRP
Parent terms: is a signal recognition particle
Aspect: cellular component
Evidence codes: IBA biological aspect of ancestor; IEA electronic annotation

Genes annotated directly (6):
- SRP72 (signal recognition particle 72): part of, IEA; IBA
- SRP9 (signal recognition particle 9): part of, IBA
- SRP54 (signal recognition particle 54): part of, IBA; IEA
- SRP14 (signal recognition particle 14): part of, IEA; IBA
- H9H5Q1: part of, IBA; IEA
- SRP68 (signal recognition particle 68): part of, IBA; IEA
